GO term: positive regulation of aspartate secretion
Species: Mus musculus
Database: Gene Ontology annotations
Description: Any process that activates or increases the frequency, rate or extent of aspartate secretion.
Identifier: GO:1904450
Synonyms: up regulation of aspartate secretion; up-regulation of aspartate secretion; upregulation of aspartate secretion
Parent terms: is a positive regulation of organic acid transport; is a positive regulation of amino acid transport; is a positive regulation of secretion by cell; is a regulation of aspartate secretion
Regulates: positively regulates aspartate secretion
Aspect: biological process
Evidence codes: IEA electronic annotation; IMP mutant phenotype; ISO sequence orthology

Genes annotated directly (2):
- Slc12a2 (solute carrier family 12, member 2): acts upstream of or within, IMP (occurs in astrocyte of the cerebral cortex; occurs in cerebral cortex; part of cellular response to potassium ion) PMID:11940530
- Abat (4-aminobutyrate aminotransferase): involved in, ISO; IEA
